GO term: Noc1p-Noc2p complex
Species: Sus scrofa
Database: Gene Ontology annotations
Description: A heterodimer associated with 90S and 66S preribosomes. Predominantly, but not exclusively, nucleolar; involved in ribosomal large subunit biogenesis.
Identifier: GO:0030690
Parent terms: is a Noc complex; part of 90S preribosome; part of preribosome, large subunit precursor
Aspect: cellular component
Evidence codes: IBA biological aspect of ancestor

Genes annotated directly (1):
- PERM1 (PPARGC1 and ESRR induced regulator, muscle 1): part of, IBA
